# resistance to chemicals: decreased (D-histidine)

Organism: Saccharomyces cerevisiae S288C
Source: Saccharomyces Genome Database phenotype annotations

Genes whose perturbation gives this phenotype (1):
- AUA1 (Aua1p): dominant negative, classical genetics PMID:8497191

Parent terms: is a resistance to chemicals: decreased
